Transcription factor: ARGFX (arginine-fifty homeobox)
Species: Homo sapiens
Database: ChEA3 tissue library, osteoblast
Content: genes co-expressed with the factor in samples of this tissue

Co-expressed genes (300):
AC003989.4, RP11-39E3.4, FAM204CP, OR7E13P, PM20D1, AC007327.6, CTD-2339M3.1, PCNAP1, TRAJ5, AC074375.1, RP3-453I5.2, SNX2P2, RP13-461N9.2, OR52D1, RP11-397P13.6, RP11-272L13.2, COX6CP15, RP11-666A8.11, H2AC20, RP11-631M6.3, RP11-9J18.1, IGHV2-5, RP1-102G20.4, IGKV1-5, RP11-486G15.1,
H4C2, TAS2R8, ZNF460, ILF2P1, SMG1P1, RTL1, TAS2R9, AIMP1P1, KRT18P31, AP004289.2, RPS20P15, CTD-2381F24.1, FNIP1, RP11-505P4.5, ZNF717, OR10AA1P, ANKRD30BL, ERVFRD-1, RP11-270F18.2, RP11-3K24.3, CTB-159G17.4, H4C5, RP11-351O1.4, PRR13P1, RP11-428G5.7,
LGR6, RP11-420K10.1, GPR22, RPL17P17, RP11-384L8.2, RPL36AP48, RP11-410C4.2, RP11-157K17.5, LARP4P, H4C16, HLA-Z, KRT18P60, RPL9P16, RP11-525G12.1, RP11-767L7.1, RP11-176H8.1, TBCAP2, UHRF2P1, KCNJ13, ELOBP4, RP4-777G9.1, DAOA, GPR137C, OR7E159P, KLHL24,
RAB37, RP11-420B22.2, CYCSP23, IGHV4-34, STON2, OR7E2P, H1-4, PHB1P2, OR2A2, RP11-974F13.5, RPL26P9, RP11-98J23.1, RP11-467I20.4, RP11-307N16.6, CSPG4P11, RP11-17G11.1, IPO8P1, AC016549.1, CCDC7, NIP7P3, PCDHGB8P, RP11-320P11.1, PLCG2, AC005086.3, HSBP1P1,
PDSS1P1, DELEC1, RP11-108A14.2, H4C4, APLF, H4C6, AC004076.9, RP11-8L18.3, EML2, KRT8P44, H2AC15, DYNC2H1, RP11-1195F20.7, BMS1P22, RPL3P6, H2BC3, CTD-2008O4.1, GSTA10P, SNRPGP18, FOLH1, RP11-354B3.1, ZNF805, RPS16P5, LHFPL5, HSPD1P11,
HMGB1P23, SLC1A6, DUSP12P1, RIMBP3C, H2AC7, RP5-879K22.1, KRT8P46, RP11-277I20.2, POU5F1P5, RP4-728D4.3, RP11-1J11.1, RP11-272L13.4, ZNF442, CHCHD4P5, WDR86, HLA-DPB2, H4C3, SMG1P3, CATSPERT, ZNF451, NEK10, SMIM5, TIGD1, SLC25A47P1, H2AC19,
RP3-520B18.1, APOBEC4, VPS13C, OMG, RP1-34B20.21, CCNJP2, RP11-71C5.2, SRMP2, ZNF557, POMK, RP11-201O14.1, CTD-2146O16.1, NDUFB5P2, ERBIN, MARCKSL1P2, TRPS1, RP11-680L20.1, RP5-916O11.3, MAPK9, KLHL11, RP11-154D3.1, RYKP1, RP11-5N19.3, LRIG2, GDAP2,
CTC-527H23.1, DIP2C-AS1, CFL1P3, OFD1P17, AC019070.1, CCDC171, TBL1XR1, CTD-2017C7.3, ZNF124, MTRNR2L8, SAMM50P1, PIAS2, RP11-57B24.2, SMG1P4, RP11-445J14.1, POU5F2, MTRNR2L10, H2AC21, NFU1P2, PHF3, RP11-680G24.4, RP11-454F8.2, RNF169, AC000367.1, ZBTB20,
TRAPPC2P2, RP11-477L16.2, RP11-532F6.2, H1-5, VNN3P, ZSWIM1, RP1-261D10.1, KATNBL1P2, B3GAT1, EVI2A, GS1-115G20.2, SUMO2P14, MKRN5P, RLIMP1, USP3, AC005042.2, TCP11L2, OR10A2, RP11-687F6.4, RP11-226E21.4, DUTP7, AP3B2, B4GALNT2, MTRNR2L1, TAS2R50,
RP11-578F21.1, TAS2R46, DNM1P47, KIAA0825, AP000769.1, AC004945.1, RPL18P10, MARK2P8, ENO1P3, STXBP5, RP11-124L9.1, KANSL1L, HNRNPA1P76, RP11-170N16.2, GPR18, CIAO2AP1, H3C10, H2AC12, FMO3, LINGO3, RP11-484L7.2, RP11-16E23.4, ANKRD36C, TNRC6B, RBM15,
ZNF121, RP11-81B10.2, RPS3AP42, ZNF141, AP000857.2, RP11-263C24.3, RPS26P21, SPATA31G1, OR52B1P, ANKRD20A19P, NOTCH2NLA, RP11-384A12.1, ARHGAP15, RBBP4P1, AC084290.2, MTATP6P21, EML6, RP11-20L24.1, SHOC1, TMEM14EP, HIPK3, RP11-673D15.8, DNAH7, ZNF652, SLC60A2,
MRPL37P1, RP11-506H20.2, RP11-424M22.1, OR3D1P, RPS26P5, BMS1P7, AC083875.2, SLC4A7, SOD2P1, HRNR, PPEF2, ICA1L, PPP1R17, RP11-453N18.1, CREBRF, ANKRD44, TAS2R63P, RSU1P3, H2BC15, ADAM32, CEP295NL, RP11-288K12.1, RP11-613M10.8, AC069213.4, PAPOLG
